Organism: Homo sapiens
Source: MSigDB 2026.2.Hs, Reactome pathways

Members (16):
- PRR5 (proline rich 5)
- MLST8 (MTOR associated protein MLST8)
- RPTOR (regulatory associated protein of MTOR complex 1)
- MAPKAP1 (MAPK associated protein 1)
- NFKBIA (NFKB inhibitor alpha)
- DAXX (death domain associated protein)
- NFKBIB (NFKB inhibitor beta)
- PIK3C3 (phosphatidylinositol 3-kinase catalytic subunit type 3)
- BECN1 (beclin 1)
- RETREG1 (reticulophagy regulator 1)
- RIPK1 (receptor interacting serine/threonine kinase 1)
- TAOK1 (TAO kinase 1)
- ATG14 (autophagy related 14)
- MTOR (mechanistic target of rapamycin kinase)
- RICTOR (RPTOR independent companion of MTOR complex 2)
- PIK3R4 (phosphoinositide-3-kinase regulatory subunit 4)

Gene set: REACTOME_DENGUE_VIRUS_MODULATES_APOPTOSIS
Dengue virus modulates apoptosis
Exact source: R-HSA-9920951
